# autosomal recessive woolly hair 3

Organism: Rattus norvegicus
Source: Alliance of Genome Resources disease annotations
Evidence codes: IEA electronic annotation

A familial woolly hair syndrome that has material basis in homozygous or compound heterozygous mutation in the KRT24 gene on chromosome 17q21.2.

Associated genes (1):
- Krt25 (keratin 25): implicated via orthology, IEA based on KRT25 (Hsa)

Identifier: DOID:0111574
Synonyms: ARWH3; WOOLLY HAIR, AUTOSOMAL RECESSIVE 3, WITH HYPOTRICHOSIS
Parent terms: is a hypotrichosis; is a Autosomal Recessive Woolly Hair
